Heymann Nephritis
Homo sapiens, Enrichr library DisGeNET

Set type: genes associated with a disease
Resource: https://www.disgenet.org

Genes (12):
LRP2, C3, CDR3, LDLR, MME, IFNG, HLA-DQA1, APOA1, GAA, IL4, ALB, HLA-DRB1
